Organism: Candida dubliniensis CD36
Source: Gene Ontology annotations
Aspect: molecular function
Evidence codes: IEA electronic annotation

Genes annotated directly (2):
- HST1 (histone deacetylase): enables, IEA
- RPD31 (histone deacetylase): enables, IEA

GO term: histone H4K16 deacetylase activity, hydrolytic mechanism
Catalysis of the reaction: histone H4 N6-acetyl-L-lysine (position 16) + H2O = histone H4 L-lysine (position 16) + acetate. This reaction represents the removal of an acetyl group from lysine at position 16 of the histone H4 protein.
Identifier: GO:0034739
Synonyms: histone deacetylase activity (H4-K16 specific); histone H4-K16 deacetylase activity
Parent terms: is a histone H4K deacetylase activity; is a histone deacetylase activity, hydrolytic mechanism
